Organism: Homo sapiens
Source: Enrichr library Orphanet Augmented 2021
Set type: genes associated with a disease
Resource: http://www.orphadata.org/

Genes (101):
- ARHGAP11A (Rho GTPase activating protein 11A)
- ARHGAP11B (Rho GTPase activating protein 11B)
- ASPM (assembly factor for spindle microtubules)
- ATAD2 (ATPase family AAA domain containing 2)
- ATAD5 (ATPase family AAA domain containing 5)
- BARD1 (BRCA1 associated RING domain 1)
- BLM (BLM RecQ like helicase)
- BRCA1 (BRCA1 DNA repair associated)
- BRCA2 (BRCA2 DNA repair associated)
- BRIP1 (BRCA1 interacting DNA helicase 1)
- BUB1 (BUB1 mitotic checkpoint serine/threonine kinase)
- BUB1B (BUB1 mitotic checkpoint serine/threonine kinase B)
- CCDC18 (coiled-coil domain containing 18)
- CDCA2 (cell division cycle associated 2)
- CENPE (centromere protein E)
- CENPF (centromere protein F)
- CENPI (centromere protein I)
- CENPK (centromere protein K)
- CENPL (centromere protein L)
- CENPU (centromere protein U)
- CEP152 (centrosomal protein 152)
- CHEK1 (checkpoint kinase 1)
- CIP2A (cellular inhibitor of PP2A)
- CKAP2 (cytoskeleton associated protein 2)
- CKAP2L (cytoskeleton associated protein 2L)
- CLSPN (claspin)
- DBF4 (DBF4-CDC7 kinase regulatory subunit)
- DDIAS (DNA damage induced apoptosis suppressor)
- DIAPH3 (diaphanous related formin 3)
- DLGAP5 (DLG associated protein 5)
- DNA2 (DNA replication helicase/nuclease 2)
- DTL (denticleless E3 ubiquitin protein ligase adapter)
- ERCC6L (ERCC excision repair 6 like DNA helicase)
- ESCO2 (establishment of sister chromatid cohesion N-acetyltransferase 2)
- EXO1 (exonuclease 1)
- EZH2 (enhancer of zeste 2 polycomb repressive complex 2 subunit)
- FANCB (FA complementation group B)
- FANCD2 (FA complementation group D2)
- FANCI (FA complementation group I)
- FANCM (FA complementation group M)
- FBXO5 (F-box protein 5)
- FIRRM (FIGNL1 interacting regulator of recombination and mitosis)
- GEN1 (GEN1 structure-specific endonuclease)
- GINS1 (GINS complex subunit 1)
- GINS4 (GINS complex subunit 4)
- GTSE1 (G2 and S-phase expressed 1)
- HELLS (helicase, lymphoid specific)
- HJURP (Holliday junction recognition protein)
- HMMR (hyaluronan mediated motility receptor)
- KIF11 (kinesin family member 11)
- KIF14 (kinesin family member 14)
- KIF15 (kinesin family member 15)
- KIF18A (kinesin family member 18A)
- KIF20B (kinesin family member 20B)
- KIF23 (kinesin family member 23)
- KNL1 (kinetochore scaffold 1)
- KNTC1 (kinetochore associated 1)
- MASTL (microtubule associated serine/threonine kinase like)
- MCM10 (minichromosome maintenance 10 replication initiation factor)
- MCM8 (minichromosome maintenance 8 homologous recombination repair factor)
- MELK (maternal embryonic leucine zipper kinase)
- MIS18BP1 (MIS18 binding protein 1)
- MKI67 (marker of proliferation Ki-67)
- MMS22L (MMS22 like, DNA repair protein)
- MTBP (MDM2 binding protein)
- NCAPG (non-SMC condensin I complex subunit G)
- NCAPG2 (non-SMC condensin II complex subunit G2)
- NDC80 (NDC80 kinetochore complex component)
- NEIL3 (nei like DNA glycosylase 3)
- NUF2 (NUF2 component of NDC80 kinetochore complex)
- NUP107 (nucleoporin 107)
- NUP155 (nucleoporin 155)
- NUSAP1 (nucleolar and spindle associated protein 1)
- ORC1 (origin recognition complex subunit 1)
- PARPBP (PARP1 binding protein)
- PLK4 (polo like kinase 4)
- POLE2 (DNA polymerase epsilon 2, accessory subunit)
- POLQ (DNA polymerase theta)
- PRIM2 (DNA primase subunit 2)
- PRR11 (proline rich 11)
- RAD18 (RAD18 E3 ubiquitin protein ligase)
- RAD51AP1 (RAD51 associated protein 1)
- RBL1 (RB transcriptional corepressor like 1)
- RFWD3 (ring finger and WD repeat domain 3)
- SASS6 (SAS-6 centriolar assembly protein)
- SENP1 (SUMO specific peptidase 1)
- SGO1 (shugoshin 1)
- SGO2 (shugoshin 2)
- SHCBP1 (SHC binding and spindle associated 1)
- SKA1 (spindle and kinetochore associated complex subunit 1)
- SKA3 (spindle and kinetochore associated complex subunit 3)
- SMC4 (structural maintenance of chromosomes 4)
- STIL (STIL centriolar assembly protein)
- SUV39H2 (SUV39H2 histone lysine methyltransferase)
- TOP2A (DNA topoisomerase II alpha)
- TTF2 (transcription termination factor 2)
- TTK (TTK protein kinase)
- WDHD1 (WD repeat and HMG-box DNA binding protein 1)
- WDR76 (WD repeat domain 76)
- XRCC2 (X-ray repair cross complementing 2)
- ZGRF1 (zinc finger GRF-type containing 1)

Set: Inherited cancer-predisposing syndrome due to biallelic BRCA2 mutations ORPHA:319462
